igg b cell receptor complex
Homo sapiens, Harmonizome dataset COMPARTMENTS Text-mining Protein Localization Evidence Scores

An IgG immunoglobulin complex that is present in the plasma membrane of B cells and is composed of two identical immunoglobulin heavy chains of an IgG isotype and two identical immunoglobulin light chains and a signaling subunit, a heterodimer of the Ig-alpha and Ig-beta proteins. (Gene Ontology, GO_0071737)

Set type: cellular component
Association: protein-cellular component associations from automated text-mining of biomedical literature
Measurement: association by text-mining

Genes (55):
CD79A CD19 GLYR1 CD5 FCRL5 AICDA CD40 ZDHHC23 CD38 CD27 BCR PRKCH IL4 CD22 FCGR2B IL27RA CRNN CD40LG IL2 MS4A1 CD4 CD79B IL21 RGS1 LPO
TRIAP1 CD72 SIGLEC10 FCGR1A CD8B FCGR3A NTRK1 C3 MLN SEPTIN4 PRMT2 CR1 CSF3 HSPE1 CCL11 CD69 IRF4 CD2 ID3 CCR3 TFRC TNF PAX5 MEF2C ICAM3
HLA-DMA HDAC4 BCL2 ITGB7 HLA-B
